positive regulation of defense response to virus by host (GO:0002230)
Homo sapiens, miEAA, GO Annotations indirect mature

microRNAs (527):
hsa-miR-7162-3p hsa-miR-5584-5p hsa-miR-183-5p hsa-miR-6504-3p hsa-miR-3916 hsa-miR-7-2-3p hsa-miR-4323 hsa-miR-5586-3p hsa-miR-1910-3p hsa-miR-4708-5p hsa-miR-548f-5p hsa-let-7c-5p hsa-miR-4458 hsa-miR-4524a-3p hsa-miR-520h hsa-miR-3913-5p hsa-miR-6751-5p hsa-miR-150-5p hsa-miR-483-5p hsa-miR-548ad-5p hsa-miR-2467-5p hsa-miR-4684-5p hsa-miR-548h-5p hsa-miR-30c-5p hsa-miR-210-3p
hsa-miR-939-3p hsa-miR-6852-5p hsa-miR-4716-5p hsa-miR-218-5p hsa-miR-3122 hsa-miR-548ai hsa-miR-149-5p hsa-miR-497-3p hsa-miR-519c-3p hsa-miR-545-3p hsa-miR-4282 hsa-miR-7110-5p hsa-miR-6511a-5p hsa-miR-6755-3p hsa-miR-372-3p hsa-miR-450a-1-3p hsa-miR-145-5p hsa-miR-548ar-5p hsa-miR-7977 hsa-miR-3151-5p hsa-miR-6514-3p hsa-let-7e-5p hsa-miR-198 hsa-miR-204-5p hsa-miR-6779-5p
hsa-miR-340-5p hsa-miR-6514-5p hsa-miR-1323 hsa-miR-603 hsa-miR-4472 hsa-miR-548j-5p hsa-miR-650 hsa-miR-10a-5p hsa-miR-20a-5p hsa-miR-548x-5p hsa-miR-6807-5p hsa-miR-591 hsa-miR-381-3p hsa-miR-1343-3p hsa-miR-208a-3p hsa-miR-3689d hsa-miR-30b-3p hsa-miR-548i hsa-let-7i-5p hsa-miR-6746-5p hsa-miR-548k hsa-miR-6890-5p hsa-miR-30c-1-3p hsa-miR-363-3p hsa-miR-101-3p
hsa-miR-1273h-5p hsa-miR-4732-5p hsa-miR-6883-5p hsa-miR-375-3p hsa-miR-3922-5p hsa-miR-30a-5p hsa-miR-7-1-3p hsa-miR-6752-5p hsa-miR-208a-5p hsa-miR-3919 hsa-miR-4756-3p hsa-miR-6802-3p hsa-miR-93-5p hsa-miR-1827 hsa-miR-186-3p hsa-miR-6798-3p hsa-miR-5685 hsa-miR-526b-3p hsa-miR-4781-3p hsa-miR-7847-3p hsa-miR-3606-3p hsa-miR-548g-5p hsa-miR-1303 hsa-miR-140-5p hsa-miR-3652
hsa-miR-4437 hsa-miR-181a-5p hsa-miR-4457 hsa-miR-106a-5p hsa-miR-190a-3p hsa-miR-6854-5p hsa-miR-4325 hsa-miR-6089 hsa-miR-6086 hsa-miR-6745 hsa-miR-889-3p hsa-miR-300 hsa-miR-501-5p hsa-miR-3674 hsa-miR-6884-5p hsa-miR-216a-5p hsa-miR-4795-5p hsa-miR-5688 hsa-miR-203a-3p hsa-miR-19b-3p hsa-miR-367-3p hsa-miR-378a-3p hsa-miR-5093 hsa-miR-499a-5p hsa-miR-2113
hsa-miR-615-5p hsa-miR-6797-5p hsa-miR-484 hsa-miR-4767 hsa-miR-4724-5p hsa-miR-510-3p hsa-miR-559 hsa-miR-513b-5p hsa-miR-219a-2-3p hsa-miR-21-3p hsa-let-7b-5p hsa-miR-7856-5p hsa-miR-6812-3p hsa-miR-5587-5p hsa-miR-6502-3p hsa-miR-6081 hsa-miR-1307-3p hsa-miR-548ay-5p hsa-miR-6756-5p hsa-miR-125a-3p hsa-miR-548w hsa-miR-3177-5p hsa-miR-548am-5p hsa-miR-7111-5p hsa-miR-548av-5p
hsa-miR-6890-3p hsa-miR-4693-5p hsa-miR-6821-3p hsa-miR-3173-3p hsa-miR-4772-3p hsa-miR-3662 hsa-miR-939-5p hsa-miR-4519 hsa-miR-3155b hsa-miR-6851-5p hsa-miR-607 hsa-miR-519d-3p hsa-miR-7151-3p hsa-miR-548y hsa-miR-6770-5p hsa-miR-548ag hsa-miR-1251-3p hsa-miR-143-5p hsa-miR-520c-3p hsa-miR-520d-3p hsa-miR-122-5p hsa-miR-520a-3p hsa-miR-4257 hsa-miR-6865-3p hsa-miR-106b-5p
hsa-miR-6847-5p hsa-miR-4789-5p hsa-miR-503-3p hsa-miR-362-3p hsa-miR-6821-5p hsa-miR-4651 hsa-miR-6756-3p hsa-miR-302a-3p hsa-miR-377-3p hsa-miR-6733-5p hsa-miR-302c-3p hsa-miR-3689c hsa-miR-887-5p hsa-miR-3614-3p hsa-miR-4753-5p hsa-miR-98-5p hsa-miR-23a-3p hsa-miR-4705 hsa-miR-3187-3p hsa-miR-511-3p hsa-miR-4789-3p hsa-miR-4674 hsa-miR-4435 hsa-miR-653-5p hsa-miR-1304-3p
hsa-miR-5009-3p hsa-miR-5011-5p hsa-miR-4433a-3p hsa-miR-4329 hsa-miR-4739 hsa-miR-4524b-3p hsa-miR-6799-5p hsa-miR-6511b-3p hsa-miR-548ae-5p hsa-miR-519b-3p hsa-let-7g-5p hsa-miR-655-3p hsa-miR-16-5p hsa-miR-6742-5p hsa-miR-429 hsa-miR-504-3p hsa-miR-130b-3p hsa-miR-4786-5p hsa-miR-4762-5p hsa-miR-371a-5p hsa-miR-1226-3p hsa-miR-3155a hsa-miR-3153 hsa-miR-6787-3p hsa-miR-558
hsa-miR-302c-5p hsa-miR-575 hsa-miR-4703-3p hsa-miR-548l hsa-miR-1-3p hsa-miR-654-5p hsa-miR-2467-3p hsa-miR-6741-3p hsa-miR-455-3p hsa-miR-8082 hsa-miR-1278 hsa-miR-335-5p hsa-miR-548s hsa-miR-143-3p hsa-miR-6758-5p hsa-miR-21-5p hsa-miR-4723-5p hsa-miR-3943 hsa-miR-1247-3p hsa-miR-6783-5p hsa-miR-548au-5p hsa-miR-4423-5p hsa-miR-149-3p hsa-miR-4762-3p hsa-miR-6736-3p
hsa-miR-200c-5p hsa-miR-6731-5p hsa-miR-4775 hsa-miR-570-5p hsa-miR-222-3p hsa-miR-30e-5p hsa-miR-760 hsa-miR-548aw hsa-miR-619-5p hsa-miR-4500 hsa-miR-665 hsa-miR-3175 hsa-miR-130a-3p hsa-miR-6785-5p hsa-miR-93-3p hsa-miR-377-5p hsa-miR-152-3p hsa-miR-4640-5p hsa-miR-203b-3p hsa-miR-155-5p hsa-miR-532-3p hsa-miR-6742-3p hsa-miR-34c-5p hsa-miR-891a-3p hsa-miR-4534
hsa-miR-6511a-3p hsa-miR-146a-5p hsa-miR-6506-5p hsa-miR-519a-3p hsa-miR-373-3p hsa-miR-4770 hsa-miR-5586-5p hsa-miR-5698 hsa-miR-3120-5p hsa-miR-4296 hsa-miR-4731-5p hsa-miR-3666 hsa-miR-1182 hsa-miR-8085 hsa-miR-6088 hsa-miR-4662a-5p hsa-miR-6763-5p hsa-miR-193a-5p hsa-miR-583 hsa-miR-4679 hsa-miR-19a-3p hsa-miR-588 hsa-miR-208b-5p hsa-miR-548as-5p hsa-miR-548b-5p
hsa-miR-4487 hsa-miR-9-5p hsa-miR-6500-3p hsa-miR-548ab hsa-miR-500a-5p hsa-miR-548c-5p hsa-miR-548a-5p hsa-miR-3152-3p hsa-miR-1321 hsa-miR-301a-3p hsa-miR-766-3p hsa-miR-301b-3p hsa-miR-4690-3p hsa-miR-615-3p hsa-miR-431-5p hsa-miR-1253 hsa-miR-4738-5p hsa-miR-3658 hsa-miR-3908 hsa-miR-4728-5p hsa-miR-6888-3p hsa-miR-4284 hsa-miR-6888-5p hsa-miR-3617-5p hsa-miR-520b-3p
hsa-miR-548ba hsa-miR-329-3p hsa-miR-5190 hsa-miR-7704 hsa-miR-202-3p hsa-miR-3127-3p hsa-miR-641 hsa-miR-6811-3p hsa-miR-4430 hsa-miR-582-5p hsa-miR-550b-2-5p hsa-miR-185-5p hsa-let-7d-5p hsa-miR-4265 hsa-miR-550a-3p hsa-miR-2116-3p hsa-miR-5590-5p hsa-miR-3192-3p hsa-miR-548n hsa-miR-383-3p hsa-miR-32-5p hsa-miR-30c-2-3p hsa-miR-8054 hsa-miR-4428 hsa-miR-656-3p
hsa-miR-4764-3p hsa-miR-499b-5p hsa-miR-17-5p hsa-miR-2115-3p hsa-miR-6870-5p hsa-miR-1249-5p hsa-miR-450a-5p hsa-miR-7703 hsa-miR-6766-5p hsa-miR-5089-5p hsa-miR-552-5p hsa-miR-4756-5p hsa-miR-5693 hsa-miR-186-5p hsa-miR-488-3p hsa-miR-6759-5p hsa-miR-1244 hsa-miR-454-3p hsa-miR-605-5p hsa-miR-495-3p hsa-miR-3125 hsa-miR-4713-5p hsa-miR-500b-5p hsa-miR-6835-5p hsa-miR-3133
hsa-miR-6788-5p hsa-miR-1343-5p hsa-miR-3135b hsa-miR-1324 hsa-let-7f-5p hsa-miR-6891-5p hsa-miR-6795-3p hsa-miR-3941 hsa-miR-512-3p hsa-miR-411-5p hsa-miR-6826-3p hsa-miR-3612 hsa-miR-6796-5p hsa-miR-548ak hsa-miR-92b-3p hsa-miR-3973 hsa-miR-302e hsa-miR-7158-3p hsa-miR-1277-5p hsa-miR-1183 hsa-miR-141-5p hsa-miR-6847-3p hsa-miR-4322 hsa-miR-363-5p hsa-miR-1227-3p
hsa-miR-5197-5p hsa-miR-6790-3p hsa-miR-5010-3p hsa-miR-6513-5p hsa-miR-34b-3p hsa-miR-4447 hsa-miR-3622b-5p hsa-miR-4695-5p hsa-miR-3145-3p hsa-miR-103b hsa-miR-548ap-5p hsa-miR-8064 hsa-miR-374a-3p hsa-miR-520e-3p hsa-miR-6801-5p hsa-miR-1468-3p hsa-miR-6780a-5p hsa-miR-223-3p hsa-miR-425-5p hsa-miR-764 hsa-miR-4683 hsa-miR-5589-5p hsa-miR-4790-5p hsa-miR-421 hsa-miR-10b-5p
hsa-miR-485-5p hsa-miR-1252-3p hsa-miR-6739-5p hsa-miR-20b-5p hsa-miR-362-5p hsa-miR-608 hsa-miR-6856-5p hsa-miR-6827-5p hsa-miR-4267 hsa-miR-124-3p hsa-miR-624-3p hsa-miR-6840-3p hsa-miR-26b-5p hsa-miR-520g-3p hsa-miR-548bb-5p hsa-miR-34a-5p hsa-miR-2115-5p hsa-miR-4539 hsa-miR-3165 hsa-miR-208b-3p hsa-miR-491-5p hsa-miR-4793-3p hsa-miR-302b-3p hsa-miR-4726-5p hsa-miR-129-5p
hsa-miR-548c-3p hsa-miR-3613-3p hsa-miR-193b-5p hsa-miR-5186 hsa-miR-640 hsa-miR-302d-3p hsa-miR-548o-5p hsa-miR-541-3p hsa-miR-4676-5p hsa-miR-139-5p hsa-miR-1178-5p hsa-miR-3689b-3p hsa-miR-122b-3p hsa-miR-4768-3p hsa-miR-197-3p hsa-miR-214-5p hsa-miR-2392 hsa-miR-335-3p hsa-miR-6832-5p hsa-miR-6507-3p hsa-miR-25-3p hsa-miR-548aj-5p hsa-miR-125b-2-3p hsa-miR-4677-3p hsa-miR-3689a-3p
hsa-miR-6814-5p hsa-miR-6859-5p hsa-miR-4716-3p hsa-miR-4653-3p hsa-miR-148a-3p hsa-miR-637 hsa-miR-4668-5p hsa-miR-374c-5p hsa-miR-342-3p hsa-miR-24-3p hsa-miR-6842-5p hsa-miR-6872-3p hsa-miR-6771-5p hsa-miR-6516-5p hsa-miR-4252 hsa-miR-4755-3p hsa-miR-3667-5p hsa-miR-4438 hsa-miR-6803-5p hsa-miR-548ao-3p hsa-miR-6794-5p hsa-miR-3614-5p hsa-miR-600 hsa-miR-3665 hsa-miR-4777-3p
hsa-miR-4295 hsa-miR-378a-5p hsa-miR-548d-5p hsa-miR-224-5p hsa-miR-92a-3p hsa-miR-6499-3p hsa-miR-6783-3p hsa-miR-4293 hsa-miR-6501-5p hsa-miR-3194-5p hsa-miR-3150a-3p hsa-miR-4537 hsa-let-7a-5p hsa-miR-6858-3p hsa-miR-3934-5p hsa-miR-6825-5p hsa-miR-148b-3p hsa-miR-548aq-5p hsa-miR-8485 hsa-miR-361-5p hsa-miR-6887-3p hsa-miR-3160-3p hsa-miR-744-3p hsa-miR-324-3p hsa-miR-3620-3p
hsa-miR-4668-3p hsa-miR-7106-5p
